Canis rufus: curated Gene Ontology annotations
Source: UniProt-GOA
Evidence codes: ISS sequence or structural similarity

mitochondrial electron transport, NADH to ubiquinone (biological process, GO:0006120)
- MT-ND2 (NADH-ubiquinone oxidoreductase chain 2): involved in, ISS

mitochondrial respiratory chain complex I assembly (biological process, GO:0032981)
- MT-ND2: involved in, ISS

NADH dehydrogenase (ubiquinone) activity (molecular function, GO:0008137)
- MT-ND2: enables, ISS

mitochondrial inner membrane (cellular component, GO:0005743)
- MT-ND2: located in, ISS
